Gene list: INO80-type complex (GO:0097346)
Species: Saccharomyces cerevisiae
Database: YeastEnrichr library GO Cellular Component 2018
Set type: genes annotated to a Gene Ontology cellular component

Genes (25):
- ACT1 (actin)
- ARP4 (Arp4p)
- ARP5 (actin-related protein ARP5)
- ARP6 (Arp6p)
- ARP8 (Arp8p)
- BDF1 (chromatin-binding protein BDF1)
- IES1 (Ies1p)
- IES2 (Ies2p)
- IES3 (Ies3p)
- IES4 (Ies4p)
- IES5 (Ies5p)
- IES6 (Ies6p)
- INO80 (chromatin-remodeling ATPase INO80)
- NHP10 (Nhp10p)
- RVB1 (RuvB family ATP-dependent DNA helicase pontin)
- RVB2 (RuvB family ATP-dependent DNA helicase reptin)
- SWC3 (Swc3p)
- SWC4 (Swc4p)
- SWC5 (Swc5p)
- SWC7 (Swc7p)
- SWR1 (chromatin-remodeling protein SWR1)
- TAF14 (TATA-binding protein-associated factor TAF14)
- VPS71 (Vps71p)
- VPS72 (Vps72p)
- YAF9 (YEATS domain-containing protein YAF9)
